Organism: Gallus gallus
Source: miEAA, miRTarBase mature

microRNAs (1):
- gga-miR-221-3p

microRNA set: SOX9
